activation of adenylate cyclase activity (GO:0007190)
Rattus norvegicus, miEAA, GO Annotations indirect mature

microRNAs (1):
- rno-miR-30e-5p
